Organism: Mus musculus
Source: Gene Ontology annotations
Aspect: biological process
Evidence codes: IBA biological aspect of ancestor; IEA electronic annotation; ISO sequence orthology; ISS sequence or structural similarity

Genes annotated directly (5):
- Cbs (cystathionine beta-synthase): involved in, IEA; ISO
- Nudt1 (nudix hydrolase 1): involved in, IEA; ISS; IBA; ISO
- Nudt15 (nudix hydrolase 15): involved in, IEA; ISO
- Dctpp1 (dCTP pyrophosphatase 1): involved in, ISS; IBA; IEA; ISO
- Ercc6 (excision repair cross-complementing rodent repair deficiency, complementation group 6): involved in, ISO; IEA

GO term: DNA protection
Any process in which DNA is protected from damage by, for example, oxidative stress.
Identifier: GO:0042262
Parent terms: is a DNA metabolic process; is a cellular response to stress
